# GO0031398 positive regulation of protein ubiquitination

Organism: Rattus norvegicus
Source: miEAA, miRWalk GO mature

microRNAs (1):
rno-miR-21-5p
